Organism: Danio rerio
Source: Alliance of Genome Resources disease annotations
Evidence codes: IEA electronic annotation

Associated genes (14):
- h3-3a (H3.3 histone A): implicated via orthology, IEA based on HHT1 (Sce), HHT2 (Sce)
- h3c13a (H3 clustered histone 13 a): implicated via orthology, IEA based on HHT1 (Sce), HHT2 (Sce)
- h3f3b.1 (H3 histone, family 3B.1): implicated via orthology, IEA based on HHT1 (Sce), HHT2 (Sce)
- h3f3c (H3 histone, family 3C): implicated via orthology, IEA based on HHT1 (Sce), HHT2 (Sce)
- h3f3d (H3 histone, family 3D): implicated via orthology, IEA based on HHT1 (Sce), HHT2 (Sce)
- hist2h3c (histone cluster 2, H3c): implicated via orthology, IEA based on HHT1 (Sce), HHT2 (Sce)
- si:ch1073-153i20.2 (si:ch1073-153i20.2): implicated via orthology, IEA based on HHT1 (Sce), HHT2 (Sce)
- si:ch1073-429i10.3 (si:ch1073-429i10.3): implicated via orthology, IEA based on HHT1 (Sce), HHT2 (Sce)
- si:ch211-113a14.27 (si:ch211-113a14.27): implicated via orthology, IEA based on HHT1 (Sce), HHT2 (Sce)
- si:ch73-36p18.2 (si:ch73-36p18.2): implicated via orthology, IEA based on HHT1 (Sce), HHT2 (Sce)
- si:dkey-108k21.25 (si:dkey-108k21.25): implicated via orthology, IEA based on HHT1 (Sce), HHT2 (Sce)
- si:dkey-261m9.8 (si:dkey-261m9.8): implicated via orthology, IEA based on HHT1 (Sce), HHT2 (Sce)
- zgc:162611 (zgc:162611): implicated via orthology, IEA based on HHT1 (Sce), HHT2 (Sce)
- zgc:173552 (zgc:173552): implicated via orthology, IEA based on HHT1 (Sce), HHT2 (Sce)

Disease: Bryant-Li-Bhoj neurodevelopmental syndrome
An autosomal dominant intellectual developmental disorder that is characterized by developmental delay / intellectual disability (typically in the severe range) and nonspecific craniofacial abnormalities.
Identifier: DOID:0051010
Parent terms: is a autosomal dominant intellectual developmental disorder
Child terms with annotated genes: Bryant-Li-Bhoj neurodevelopmental syndrome 1 (5); Bryant-Li-Bhoj neurodevelopmental syndrome 2 (5)
